tetrapyrrole metabolic process
Gallus gallus, Gene Ontology annotations

The chemical reactions and pathways involving tetrapyrroles, natural pigments containing four pyrrole rings joined by one-carbon units linking position 2 of one pyrrole ring to position 5 of the next.

Identifier: GO:0033013
Synonyms: tetrapyrrole metabolism
Parent terms: is a metabolic process
Child terms with annotated genes: porphyrin-containing compound metabolic process (18); cobalamin metabolic process (9); tetrapyrrole biosynthetic process (16); tetrapyrrole catabolic process (4)
Aspect: biological process
Evidence codes: IEA electronic annotation

Genes annotated directly (1):
- ABCB6 (ATP binding cassette subfamily B member 6): involved in, IEA

Further genes annotated to more specific terms (27):
- A0A8V0XVE2
- A0A8V0YWF9
- ABCB10 (ATP binding cassette subfamily B member 10)
- ABCD4 (ATP binding cassette subfamily D member 4)
- ALAS1 (5'-aminolevulinate synthase 1)
- AMN (amnion associated transmembrane protein)
- BLVRA (biliverdin reductase A)
- COX10 (COX10, heme A:farnesyltransferase cytochrome c oxidase assembly factor)
- COX15 (COX15, cytochrome c oxidase assembly homolog)
- CPOX (coproporphyrinogen oxidase)
- CUBN (cubilin)
- FECH (ferrochelatase)
- HDHD3 (haloacid dehalogenase like hydrolase domain containing 3)
- HMBS (hydroxymethylbilane synthase)
- HMOX1 (heme oxygenase 1)
- HMOX2 (heme oxygenase 2)
- MMAB (metabolism of cobalamin associated B)
- MMACHC (methylmalonic aciduria (cobalamin deficiency) cblC type, with homocystinuria)
- MMADHC (methylmalonic aciduria and homocystinuria, cblD type)
- MTR (5-methyltetrahydrofolate-homocysteine methyltransferase)
- MTRR (5-methyltetrahydrofolate-homocysteine methyltransferase reductase)
- PGRMC1 (progesterone receptor membrane component 1)
- PPOX (protoporphyrinogen oxidase)
- RSAD1 (radical S-adenosyl methionine domain containing 1)
- TATDN3 (TatD DNase domain containing 3)
- UROD (uroporphyrinogen decarboxylase)
- UROS (uroporphyrinogen III synthase)
